cellulase activity
Dictyostelium discoideum, Gene Ontology annotations

Catalysis of the endohydrolysis of (1->4)-beta-D-glucosidic linkages in cellulose, lichenin and cereal beta-D-glucans.

Identifier: GO:0008810
Parent terms: is a hydrolase activity, hydrolyzing O-glycosyl compounds
Aspect: molecular function
Evidence codes: IDA direct assay; IEA electronic annotation

Genes annotated directly (1):
- celA (cellulase 270-6): enables, IDA PMID:1447151; IDA PMID:1869562; IEA

Genes annotated directly: enables, IEA (8):
DDB_G0286277 DDB_G0284239 DDB_G0286321 DDB_G0271314 DDB_G0284295 DDB_G0270190 DDB_G0283077 DDB_G0279995
